Gene list: cation channel activity (GO:0005261)
Species: Drosophila melanogaster
Database: FlyEnrichr library GO Molecular Function 2018
Set type: genes annotated to a Gene Ontology molecular function

Genes (85):
bib, brv1, brv2, brv3, Ca-alpha1T, CG10864, CG1090, CG12061, CG1688, CG17167, CG34396, CG42260, CG42594, CG43155, CngA, CngB, Cngl, eag, Elk, fwe, galene, Grd, iav, Ir76b, KCNQ,
MCU, Nach, NaCP60E, Nckx30C, nompC, pain, para, Piezo, Pkd2, Porin2, ppk, ppk10, ppk11, ppk12, ppk13, ppk14, ppk15, ppk16, ppk17, ppk18, ppk19, ppk20, ppk21, ppk22, ppk23,
ppk24, ppk25, ppk26, ppk27, ppk28, ppk29, ppk3, ppk30, ppk31, ppk5, ppk6, ppk7, ppk8, ppk9, pyx, Pzl, rpk, sand, sei, SerT, Sh, Shaw, Shawl, Task6, Task7,
trp, TrpA1, Trpgamma, trpl, Trpm, Trpml, unc80, wtrw, wwk, zyd
